STAR (Homo sapiens): relations recorded in MSigDB transcription factor motif sets

STAR has its expression controlled by PITX2; REPIN1; ZIC1.